trehalose biosynthetic process
Drosophila melanogaster, Gene Ontology annotations

The chemical reactions and pathways resulting in the formation of trehalose, a disaccharide that consists of two molecules of glucose and is isomeric with sucrose.

Identifier: GO:0005992
Synonyms: mycose biosynthesis; mycose biosynthetic process; mykose biosynthesis; mykose biosynthetic process; trehalose anabolism; trehalose biosynthesis
Parent terms: is a trehalose metabolic process; is a disaccharide biosynthetic process
Aspect: biological process
Evidence codes: IBA biological aspect of ancestor; IEA electronic annotation; IMP mutant phenotype; ISS sequence or structural similarity

Genes annotated directly (5):
- CG5171 (uncharacterized protein): involved in, IEA
- CG5177 (uncharacterized protein): involved in, IEA
- Pepck1 (Phosphoenolpyruvate carboxykinase 1): involved in, IMP PMID:25916830
- Pepck2 (Phosphoenolpyruvate carboxykinase 2): involved in, ISS
- Tps1 (Trehalose-6-phosphate synthase 1): involved in, IMP PMID:25451929; IMP PMID:27469628; IMP PMID:30918052; IMP PMID:30930040; 3 more
